Hydrosalpinx (disease)
Homo sapiens, Enrichr library DisGeNET

Set type: genes associated with a disease
Resource: https://www.disgenet.org

Genes (12):
- CD44 (CD44 molecule (IN blood group))
- CFTR (CF transmembrane conductance regulator)
- FLT1 (fms related receptor tyrosine kinase 1)
- HOXA10 (homeobox A10)
- HOXA11 (homeobox A11)
- KDR (kinase insert domain receptor)
- NOS2 (nitric oxide synthase 2)
- PRF1 (perforin 1)
- SEC14L2 (SEC14 like lipid binding 2)
- TAP1 (transporter 1, ATP binding cassette subfamily B member)
- TNF (tumor necrosis factor)
- VEGFA (vascular endothelial growth factor A)
